KMT2B (lysine methyltransferase 2B)
Homo sapiens, ChEA3 tissue library, hematopoietic

Content: genes co-expressed with the factor in samples of this tissue

Co-expressed genes (300):
PRR12, MAPKAPK2, CLASRP, ANAPC2, CIC, PRRC2A, TMEM259, SRRM2, INTS1, DCAF15, USF2, KMT2D, REXO1, HNRNPL, MTA2, SBF1, NEURL4, NOP53, ZNF316, DNM2, MTA1, PBX2, ATXN2L, GRK2, SCAF1,
INPPL1, SNRNP70, LENG8, BAG6, PCNX3, HNRNPUL1, ARHGEF2, MAPK8IP3, RP11-958N24.1, PPP1R9B, SF3A2, BRD2, NDOR1, ARHGAP33, PPP1R12C, PPP6R1, DGKZ, ARHGEF1, KLF16, U2AF2, CSNK1G2, PFKL, FBRS, ZNF598, TLE5,
MAZ, ZNF865, CLCN7, FZR1, ARHGAP4, PKD1P1, KDM5C, SCRIB, CNOT3, DOT1L, FBXL19, CICP14, STRN4, FMNL1, DDX39B, ABHD17A, TELO2, PNPLA2, RAPGEF1, RP11-1212A22.1, ARHGAP45, POLR2A, MYH9, ACIN1, SF1,
RAVER1, ACTN4, SUN2, SYMPK, NUMA1, ZMIZ2, CHERP, ILF3, ERF, LRCH4, TSC22D4, NCOR2, PTBP1, KHSRP, PLEKHM2, CAPN15, DAZAP1, UBALD1, KIFC2, HSF1, HDAC10, ATXN7L3, MGAT4B, MARK2, ATP2A3,
PIEZO1, FBRSL1, RASGRP2, PKN1, NELFB, AKT1, SEPTIN9, PPIL2, SBNO2, ZDHHC8, GSK3A, ARHGEF18, MYO18A, ARHGDIA, ARFGAP1, LMF2, TNK2, CSK, MAFK, CTC-281F24.5, UPF1, PPAN-P2RY11, MBD6, ZNF768, CEP131,
CSNK1D, RAI1, MEF2D, GRAMD4, RALY, SRCAP, CPSF1, INF2, PARP10, EEF2, TRIM28, SART1, RASAL3, TRAF7, RBM42, FAM53B, TEP1, ZFTRAF1, RPS26P21, HNRNPUL2-BSCL2, CHD3, RP4-816N1.8, FURIN, ATP6V0C, GMIP,
ABHD16B, USP19, NACC1, WDTC1, MYO9B, HCFC1, TGFB1, PTPN23, UBTF, ATN1, NOP9, SREBF1, SDF4, SH2B1, AKAP17A, SRRT, ATP13A1, ZC3H3, ACAP3, GNB1, JUND, TP53I13, NSMF, PHRF1, MIB2,
SPPL2B, TNRC18, MLLT6, RP11-311P8.2, NBEAL2, CLPTM1, ZC3H7B, TAOK2, RAB40C, PLEC, LEMD2, PRPF19, MIDN, DDX54, MFSD12, MAP2K7, POM121, ESRRA, INO80E, WASH5P, MAF1, EIF4H, PNPLA6, ISY1-RAB43, ZBTB12,
CLSTN1, RPS2, SUPT5H, GNB2, PRRC2B, ABCA7, SYVN1, EHBP1L1, DLST, SH3BP5L, CCAR2, ZNF777, MYO15B, MED25, LTB4R2, TYK2, RAB35, SENP3, RHOT2, LIMD2, KLHL17, HNRNPA0, CCDC106, ACADVL, LRFN4,
SIPA1, TBC1D9B, HNRNPUL2, SLC2A4RG, ANKRD11, FLNA, SPI1, KDM2A, DPP7, SZRD1, DEF6, BTBD2, NRROS, CHMP4B, CARM1, H1-10, AP3D1, SMARCA4, GRK6, SCYL1, MRAP2, GATAD2A, ARL8A, TTC7A, HSF4,
MAFG, RAB5C, GLYR1, RTEL1-TNFRSF6B, OGFR, TMC6, GANAB, HIRA, PPP1R18, TEPSIN, KCNAB2, SMARCD1, FAM193B, LSM14B, ULK1, NUP210, CHPF2, ZBTB7B, HDGF, DVL1, FSCN2, MAML1, ZNF628, SEC16A, NFKBIL1,
REPIN1, MTND6P7, RECQL4, WAS, SLC38A10, UNC13D, SLC25A25, SYNGAP1, DNAJC5, CLUH, TNIP1, PTK2B, MAP7D1, EIF4G1, APH1A, PITPNM1, SF3A1, KLF13, FPGS, MED15, ELK1, TTYH3, SH3BP1, EFHD2, POM121C
